# cytoplasmic exosome (RNase complex) (GO:0000177)

Organism: Mus musculus
Source: miEAA, GO Annotations indirect mature

microRNAs (31):
mmu-miR-709, mmu-miR-298-5p, mmu-miR-139-5p, mmu-miR-3097-3p, mmu-miR-3089-5p, mmu-miR-204-5p, mmu-miR-509-5p, mmu-miR-706, mmu-miR-292a-5p, mmu-miR-10b-5p, mmu-miR-3082-5p, mmu-miR-340-5p, mmu-miR-3065-5p, mmu-miR-329-3p, mmu-miR-10a-5p, mmu-miR-3473d, mmu-miR-1195, mmu-miR-5135, mmu-miR-3074-1-3p, mmu-miR-717, mmu-miR-759, mmu-miR-290a-5p, mmu-miR-804, mmu-miR-546, mmu-miR-665-3p,
mmu-miR-380-3p, mmu-miR-674-5p, mmu-miR-339-5p, mmu-miR-362-3p, mmu-miR-343, mmu-miR-211-5p
